Dnmt1 (DNA methyltransferase 1)
Mus musculus, TFLink, small- and large-scale evidence

Targets (141):
- 3110070M22Rik (RIKEN cDNA 3110070M22 gene)
- 9130230L23Rik (RIKEN cDNA 9130230L23 gene)
- Abo (ABO, alpha 1-3-N-acetylgalactosaminyltransferase and alpha 1-3-galactosyltransferase)
- Ace2 (angiotensin converting enzyme 2)
- Akap9 (A kinase anchor protein 9)
- Ampd1 (adenosine monophosphate deaminase 1)
- Ap3m2 (adaptor-related protein complex 3, mu 2 subunit)
- Arfgef1 (ARF guanine nucleotide exchange factor 1)
- Arhgap11a (Rho GTPase activating protein 11A)
- Arhgap28 (Rho GTPase activating protein 28)
- Arhgef40 (Rho guanine nucleotide exchange factor 40)
- Arid1a (AT-rich interaction domain 1A)
- Atp2b4 (ATPase, Ca++ transporting, plasma membrane 4)
- Atp6v0a2 (ATPase, H+ transporting, lysosomal V0 subunit A2)
- Atp6v1c2 (ATPase, H+ transporting, lysosomal V1 subunit C2)
- Bglap3 (bone gamma-carboxyglutamate protein 3)
- Cabp2 (calcium binding protein 2)
- Camsap3 (calmodulin regulated spectrin-associated protein family, member 3)
- Camta2 (calmodulin binding transcription activator 2)
- Capn2 (calpain 2)
- Cd84 (CD84 antigen)
- Cdkn1a (cyclin dependent kinase inhibitor 1A)
- Cela2a (chymotrypsin-like elastase family, member 2A)
- Col11a2 (collagen, type XI, alpha 2)
- Col24a1 (collagen, type XXIV, alpha 1)
- Col9a2 (collagen, type IX, alpha 2)
- Coq8b (coenzyme Q8B)
- Cox7a2l (cytochrome c oxidase subunit 7A2 like)
- Cpne1 (copine I)
- Def8 (differentially expressed in FDCP 8)
- Dhodh (dihydroorotate dehydrogenase)
- Dnmt1 (DNA methyltransferase 1)
- Dpf1 (double PHD fingers 1)
- Dux (double homeobox)
- Echdc2 (enoyl Coenzyme A hydratase domain containing 2)
- Echdc3 (enoyl Coenzyme A hydratase domain containing 3)
- Epcam (epithelial cell adhesion molecule)
- Erbb2 (erb-b2 receptor tyrosine kinase 2)
- Esr1 (estrogen receptor 1 (alpha))
- Etfb (electron transferring flavoprotein, beta polypeptide)
- Fhip2b (FHF complex subunit HOOK interacting protein 2B)
- Fndc3a (fibronectin type III domain containing 3A)
- Frmd4a (FERM domain containing 4A)
- Gabbr1 (gamma-aminobutyric acid type B receptor subunit 1)
- Gal3st2 (galactose-3-O-sulfotransferase 2)
- Galnt15 (polypeptide N-acetylgalactosaminyltransferase 15)
- Gigyf2 (GRB10 interacting GYF protein 2)
- Gimap9 (GTPase, IMAP family member 9)
- Gm10715
- Gm10717
- Gm10719
- Gm10720
- Gm10722
- Gm11168
- Gm15217 (predicted gene 15217)
- Gm17535
- Gna15 (guanine nucleotide binding protein, alpha 15)
- Gng7 (guanine nucleotide binding protein (G protein), gamma 7)
- Golga2 (golgin A2)
- Gpr183 (G protein-coupled receptor 183)
- Iftap (intraflagellar transport associated protein)
- Inpp4a (inositol polyphosphate-4-phosphatase, type I)
- Itsn1 (intersectin 1 (SH3 domain protein 1A))
- Jaml (junction adhesion molecule like)
- Kalrn (kalirin, RhoGEF kinase)
- Kcnj15 (potassium inwardly-rectifying channel, subfamily J, member 15)
- Klk5 (kallikrein related-peptidase 5)
- Lig1 (ligase I, DNA, ATP-dependent)
- Lrrc8d (leucine rich repeat containing 8D)
- Mapk13 (mitogen-activated protein kinase 13)
- Mapk8 (mitogen-activated protein kinase 8)
- Marchf1 (membrane associated ring-CH-type finger 1)
- Mbd6 (methyl-CpG binding domain protein 6)
- Mcoln1 (mucolipin 1)
- Mff (mitochondrial fission factor)
- Mlxipl (MLX interacting protein-like)
- Mob4 (MOB family member 4, phocein)
- Mt-Cyb
- Mt1 (metallothionein 1)
- Mtmr10 (myotubularin related protein 10)
- Mtnd1
- Mtnd3
- Mtnd4
- Mtnd4l
- Niban3 (niban apoptosis regulator 3)
- Nphs1 (nephrosis 1, nephrin)
- Nrxn2 (neurexin II)
- Oas3 (2'-5' oligoadenylate synthetase 3)
- Oaz1 (ornithine decarboxylase antizyme 1)
- Obsl1 (obscurin-like 1)
- Or2ab1 (olfactory receptor family 2 subfamily AB member 1)
- Or4d1 (olfactory receptor family 4 subfamily D member 1)
- Or4k40 (olfactory receptor family 4 subfamily K member 40)
- Or6c6c (olfactory receptor family 6 subfamily C member 6C)
- Or6c8 (olfactory receptor family 6 subfamily C member 8)
- Pkd1l2 (polycystic kidney disease 1 like 2)
- Plch2 (phospholipase C, eta 2)
- Pth2 (parathyroid hormone 2)
- Ptpn23 (protein tyrosine phosphatase, non-receptor type 23)
- Rab20 (RAB20, member RAS oncogene family)
- Rab7b (RAB7B, member RAS oncogene family)
- Rag1 (recombination activating 1)
- Rap1gap (Rap1 GTPase-activating protein)
- Rnf43 (ring finger protein 43)
- Rsph14 (radial spoke head homolog 14 (Chlamydomonas))
- Samd4 (sterile alpha motif domain containing 4)
- Scml4 (Scm polycomb group protein like 4)
- Sema3f (sema domain, immunoglobulin domain (Ig), short basic domain, secreted, (semaphorin) 3F)
- Serpinb2 (serine (or cysteine) peptidase inhibitor, clade B, member 2)
- Serpinb6e (serine (or cysteine) peptidase inhibitor, clade B, member 6e)
- Sfi1 (Sfi1 homolog, spindle assembly associated (yeast))
- Slc11a2 (solute carrier family 11 (proton-coupled divalent metal ion transporters), member 2)
- Slc25a40 (solute carrier family 25, member 40)
- Slc39a3 (solute carrier family 39 (zinc transporter), member 3)
- Smim23 (small integral membrane protein 23)
- Smok2a (sperm motility kinase 2A)
- Smok2b (sperm motility kinase 2B)
- Spaca3 (sperm acrosome associated 3)
- Speer4c2 (spermatogenesis associated glutamate (E)-rich protein 4C2)
- Speg (SPEG complex locus)
- Srrm3 (serine/arginine repetitive matrix 3)
- St3gal3 (ST3 beta-galactoside alpha-2,3-sialyltransferase 3)
- Stxbp2 (syntaxin binding protein 2)
- Sucla2 (succinate-Coenzyme A ligase, ADP-forming, beta subunit)
- Tanc1 (tetratricopeptide repeat, ankyrin repeat and coiled-coil containing 1)
- Tbata (thymus, brain and testes associated)
- Tbcb (tubulin folding cofactor B)
- Tkt (transketolase)
- Tmem235 (transmembrane protein 235)
- Tmem44 (transmembrane protein 44)
- Tmem59l (transmembrane protein 59-like)
- Tppp3 (tubulin polymerization-promoting protein family member 3)
- Trp53 (transformation related protein 53)
- Tsc22d1 (TSC22 domain family, member 1)
- Tspan3 (tetraspanin 3)
- Ttc22 (tetratricopeptide repeat domain 22)
- Usp37 (ubiquitin specific peptidase 37)
- Vmn1r198 (vomeronasal 1 receptor 198)
- Vsig10l (V-set and immunoglobulin domain containing 10 like)
- Wscd2 (WSC domain containing 2)
- Zmat4 (zinc finger, matrin type 4)
